TG(16:0/18:3(6Z,9Z,12Z)/24:1(15Z))
Homo sapiens, Harmonizome dataset HMDB Metabolites of Enzymes

Link: http://www.hmdb.ca/metabolites/HMDB44289
Set type: metabolite
Association: protein-metabolite associations by manual literature curation
Measurement: association by literature curation

Genes (34):
APOA1, APOA4, APOA5, APOB, APOC3, APOE, CD36, CEL, CES1, CETP, CPT1A, CPT1B, CPT2, DGAT1, DGAT2, LIPA, LIPC, LIPE, LIPF, LIPG, LPL, MGLL, MOGAT1, MOGAT2, MOGAT3,
MTTP, P4HB, PLB1, PNLIP, PNLIPRP1, PNLIPRP2, PNPLA3, PNPLA4, SLC27A1
